regulation of blood vessel endothelial cell migration
Mus musculus, Gene Ontology annotations

Any process that modulates the frequency, rate or extent of the migration of the endothelial cells of blood vessels.

Identifier: GO:0043535
Parent terms: is a regulation of endothelial cell migration
Regulates: regulates blood vessel endothelial cell migration
Child terms with annotated genes: positive regulation of blood vessel endothelial cell migration (62); negative regulation of blood vessel endothelial cell migration (35); regulation of cell migration involved in sprouting angiogenesis (41)
Aspect: biological process
Evidence codes: IBA biological aspect of ancestor; IDA direct assay; IMP mutant phenotype; ISO sequence orthology

Genes annotated directly (5):
- Efna1 (ephrin A1): involved in, IDA PMID:16782872
- Epha2 (Eph receptor A2): involved in, IDA PMID:16782872
- Nf1 (neurofibromin 1): involved in, ISO
- Prcp (prolylcarboxypeptidase (angiotensinase C)): acts upstream of or within, IMP PMID:23744584; ISO | involved in, IBA
- Sh3bp1 (SH3-domain binding protein 1): involved in, ISO

Further genes annotated to more specific terms (94):
- Abl1 (Abl proto-oncogene 1, non-receptor tyrosine kinase)
- Acvrl1 (activin A receptor, type II-like 1)
- Adam17 (a disintegrin and metallopeptidase domain 17)
- Akt1 (Akt serine/threonine kinase 1)
- Akt2 (Akt serine/threonine kinase 2)
- Akt3 (Akt serine/threonine kinase 3)
- Alox12 (arachidonate 12-lipoxygenase)
- Amot (angiomotin)
- Amotl1 (angiomotin-like 1)
- Angpt1 (angiopoietin 1)
- Angpt2 (angiopoietin 2)
- Angpt4 (angiopoietin 4)
- Anxa1 (annexin A1)
- Apoe (apolipoprotein E)
- Atp2b4 (ATPase, Ca++ transporting, plasma membrane 4)
- Atp5f1a (ATP synthase F1 subunit alpha)
- Atp5f1b (ATP synthase F1 subunit beta)
- Card10 (caspase recruitment domain family, member 10)
- Cd40 (CD40 antigen)
- Cib1 (calcium and integrin binding 1)
- Csnk2b (casein kinase 2, beta polypeptide)
- Dll4 (delta like canonical Notch ligand 4)
- Ets1 (Ets proto-oncogene 1, transcription factor)
- Fbxw7 (F-box and WD-40 domain protein 7)
- Fgf18 (fibroblast growth factor 18)
- Fgf2 (fibroblast growth factor 2)
- Fgfbp1 (fibroblast growth factor binding protein 1)
- Fgfr1 (fibroblast growth factor receptor 1)
- Foxc2 (forkhead box C2)
- Gab1 (growth factor receptor bound protein 2-associated protein 1)
- Gadd45a (growth arrest and DNA-damage-inducible 45 alpha)
- Gata2 (GATA binding protein 2)
- Grem1 (gremlin 1, DAN family BMP antagonist)
- Hdac5 (histone deacetylase 5)
- Hdac7 (histone deacetylase 7)
- Hdac9 (histone deacetylase 9)
- Hif1a (hypoxia inducible factor 1, alpha subunit)
- Hmgb1 (high mobility group box 1)
- Hmox1 (heme oxygenase 1)
- Hrg (histidine-rich glycoprotein)
- Hspb1 (heat shock protein family B (small) member 1)
- Igf1 (insulin-like growth factor 1)
- Igf2 (insulin-like growth factor 2)
- Itgb1bp1 (integrin beta 1 binding protein 1)
- Jcad (junctional cadherin 5 associated)
- Jup (junction plakoglobin)
- Kdr (kinase insert domain protein receptor)
- Klf4 (Kruppel-like transcription factor 4 (gut))
- Map2k3 (mitogen-activated protein kinase kinase 3)
- Map2k5 (mitogen-activated protein kinase kinase 5)
- Mecp2 (methyl CpG binding protein 2)
- Mef2c (myocyte enhancer factor 2C)
- Meox2 (mesenchyme homeobox 2)
- Mmrn2 (multimerin 2)
- Nfe2l2 (nuclear factor, erythroid derived 2, like 2)
- Nos3 (nitric oxide synthase 3, endothelial cell)
- Notch1 (notch 1)
- Nr2e1 (nuclear receptor subfamily 2, group E, member 1)
- Nrp1 (neuropilin 1)
- Nus1 (NUS1 dehydrodolichyl diphosphate synthase subunit)
- P2rx4 (purinergic receptor P2X, ligand-gated ion channel 4)
- Pdcd10 (programmed cell death 10)
- Pdgfb (platelet derived growth factor subunit B)
- Pdpk1 (3-phosphoinositide dependent protein kinase 1)
- Pik3c2a (phosphatidylinositol-4-phosphate 3-kinase catalytic subunit type 2 alpha)
- Pik3r2 (phosphoinositide-3-kinase regulatory subunit 2)
- Plcg1 (phospholipase C, gamma 1)
- Plg (plasminogen)
- Plk2 (polo like kinase 2)
- Pparg (peroxisome proliferator activated receptor gamma)
- Prkca (protein kinase C, alpha)
- Prkd1 (protein kinase D1)
- Prkd2 (protein kinase D2)
- Prl2c2 (prolactin family 2, subfamily c, member 2)
- Prl7d1 (prolactin family 7, subfamily d, member 1)
- Ptgs2 (prostaglandin-endoperoxide synthase 2)
- Rgcc (regulator of cell cycle)
- Rhoa (ras homolog family member A)
- Rhoj (ras homolog family member J)
- Sirt1 (sirtuin 1)
- Sp1 (trans-acting transcription factor 1)
- Spred1 (sprouty protein with EVH-1 domain 1, related sequence)
- Srpx2 (sushi-repeat-containing protein, X-linked 2)
- Stard13 (StAR related lipid transfer domain containing 13)
- Stat5a (signal transducer and activator of transcription 5A)
- Tbxa2r (thromboxane A2 receptor)
- Tgfb1 (transforming growth factor, beta 1)
- Tgfbr3 (transforming growth factor, beta receptor III)
- Thbs1 (thrombospondin 1)
- Tmsb4x (thymosin, beta 4, X chromosome)
- Tnf (tumor necrosis factor)
- Vash1 (vasohibin 1)
- Vegfa (vascular endothelial growth factor A)
- Vegfc (vascular endothelial growth factor C)
